LINC00115 (long independently transcribed non-coding RNA 115)
Homo sapiens, LncTarD

Positively regulated targets (2):
- ZNF596 (zinc finger protein 596): Malignant glioma, ceRNA(miR-200s), cell proliferation(+);cell viability(+);cell migration(+); PMID 31599491
- ZEB1 (zinc finger E-box binding homeobox 1): Malignant glioma, ceRNA(miR-200), cell proliferation(+);tumorigenesis(+);tumor growth(+);self-renewal(+);epithelial to mesenchymal transition(+); PMID 31599491
